Disease: primary autosomal recessive microcephaly 30
Species: Xenopus laevis
Database: Alliance of Genome Resources disease annotations
Description: A primary autosomal recessive microcephaly that is characterized by small head circumference, poor overall growth, and global developmental delay with variably impaired intellectual development and that has material basis in homozygous or compound heterozygous mutation in the BUB1 gene on chromosome 2q13.
Identifier: DOID:0051041
Synonyms: MCPH30
Parent terms: is a autosomal recessive primary microcephaly
Evidence codes: IEA electronic annotation

Associated genes (1):
- bub1.L (BUB1 mitotic checkpoint serine/threonine kinase L homeolog): implicated via orthology, IEA based on BUB1 (Hsa)
